PMC5445378 F3
Homo sapiens, Enrichr library PFOCR Pathways 2023

Study: PMC5445378
Set type: genes read from a pathway figure of a published paper
Resource: https://pfocr.wikipathways.org/

Genes (12):
ATF2, IFNAR1, IFNAR2, IFNGR1, IFNGR2, IRF1, IRF3, IRF9, JAK2, STAT1, STAT2, TYK2
